# TG(18:1(11Z)/18:3(6Z,9Z,12Z)/20:4(8Z,11Z,14Z,17Z))

Organism: Homo sapiens
Source: Harmonizome dataset HMDB Metabolites of Enzymes
Set type: metabolite
Association: protein-metabolite associations by manual literature curation
Measurement: association by literature curation

Genes (34):
- CPT1B (carnitine palmitoyltransferase 1B)
- MOGAT1 (monoacylglycerol O-acyltransferase 1)
- PNLIPRP2 (pancreatic lipase related protein 2 (gene/pseudogene))
- PLB1 (phospholipase B1)
- APOA1 (apolipoprotein A1)
- CETP (cholesteryl ester transfer protein)
- MOGAT2 (monoacylglycerol O-acyltransferase 2)
- APOA5 (apolipoprotein A5)
- APOE (apolipoprotein E)
- P4HB (prolyl 4-hydroxylase subunit beta)
- SLC27A1 (solute carrier family 27 member 1)
- LPL (lipoprotein lipase)
- DGAT1 (diacylglycerol O-acyltransferase 1)
- PNLIP (pancreatic lipase)
- PNPLA4 (patatin like domain 4, phospholipase and triacylglycerol lipase)
- CPT2 (carnitine palmitoyltransferase 2)
- APOB (apolipoprotein B)
- MOGAT3 (monoacylglycerol O-acyltransferase 3)
- CPT1A (carnitine palmitoyltransferase 1A)
- LIPE (lipase E, hormone sensitive type)
- DGAT2 (diacylglycerol O-acyltransferase 2)
- LIPG (lipase G, endothelial type)
- PNPLA3 (patatin like domain 3, 1-acylglycerol-3-phosphate O-acyltransferase)
- APOA4 (apolipoprotein A4)
- MTTP (microsomal triglyceride transfer protein)
- CES1 (carboxylesterase 1)
- CEL (carboxyl ester lipase)
- MGLL (monoglyceride lipase)
- LIPC (lipase C, hepatic type)
- CD36 (CD36 molecule (CD36 blood group))
- LIPA (lipase A, lysosomal acid type)
- APOC3 (apolipoprotein C3)
- LIPF (lipase F, gastric type)
- PNLIPRP1 (pancreatic lipase related protein 1)

Link: http://www.hmdb.ca/metabolites/HMDB49424
